# [2Fe-2S] cluster assembly

Organism: Candida dubliniensis CD36
Source: Gene Ontology annotations
Aspect: biological process
Evidence codes: IEA electronic annotation

The incorporation of two iron atoms and two sulfur atoms into an iron-sulfur cluster.

Genes annotated directly (3):
- CD36_15270 (J-type chaperone): acts upstream of or within, IEA
- ISU1 (iron-binding protein): acts upstream of or within, IEA
- CD36_07110 (monothiol glutaredoxin): acts upstream of or within, IEA

Identifier: GO:0044571
Synonyms: 2Fe-2S cluster assembly
Parent terms: is a iron-sulfur cluster assembly
